RBBP5 (RB binding protein 5, histone lysine methyltransferase complex subunit) (part 6 of 7)
Homo sapiens, GTRD 20.06

Method: at least one ChIP-seq meta-cluster of the factor in the promoter, -1000 to +100 bp from the transcription start site

Bound genes, continued:
CYB5D1, YWHAB, LINC01902, CCNA1, RN7SKP130, RNA5SP221, WIPF1, THAP7, CCNL2, ITPKA, PGK1, ATP6V1E2, UNC5D, EPB41L5, GNB1-DT, CCDC142, RAD52, SERHL2, CHADL, ARHGAP26, MATN1, RPS12, LINC01231, SKP1, MPC1,
NBPF25P, AL445237.1, RAB21, RAP1GDS1, DBIL5P, LINC03135, ENSG00000253320, ATP6V0E1P1, ENSG00000178636, TADA2A, HTT-AS, ENSG00000279320, TFPI, S1PR1, ATP1A4, ENSG00000259709, ALG2, ABCA11P, GIT1, TSNAX-DT, SLCO2A1, AC010913.1, DDX39B-AS1, SDHC, ZBTB3,
HECTD1, NCKIPSD, MFGE8, RTL8A, NT5C3A, RPS27L, BECN1, TAMM41, CHP1, RNF34, ZBED8L, PYGO1, ARAF, ENSG00000276680, POLR3G, SPTAN1, OTX2, BTBD8, UHRF2, AKIRIN2, Telomerase-vert, CCDC196, COXFA4, RNMT, TAF1B,
GSEC, PCDHGC3, LDLRAD4, REL, PSMA2, ENSG00000259595, SETDB2, SRGN, THNSL2, ENSG00000233483, SMARCC2, EXOSC7, CLCNKB, MIR378A, SLC25A32, SEMA4F, KCNJ10, TIGAR, CADM1, RBM12B, TMEM221, CCDC33, PXDC1, QARS1, TRIM69,
POLDIP2, C7orf25, ZNF578, BAIAP2-DT, AP001412.1, SLC22A31, AC126177.3, MOCS2-DT, ENSG00000233751, EIF3E, ZBTB17, ETS2, LINC00355, PAPSS1, LHFPL6, RBBP5, ZNF724, RPL32, TMPRSS12, ALCAM, AP5M1, KAT5, CKAP2, CNOT6L, RXRB,
MIR7-3HG, LOC124900334, AL139412.1, AC090607.5, DNASE2, HIF1AN, MRPL17, PI16, WBP2, MIR3195, AC006372.2, RAP2CP1, LOC124903031, OR8T1P, AC130710.1, MAN1A2, POLE3, ENSG00000278982, CELF2, TMEM220, ELOVL4, CERT1, UBA6, TDP2, PGR,
FRG1BP, ENSG00000215067, LOC107984399, ARMH1, ENSG00000268870, UGDH-AS1, SCARNA11, PRLHR, RPL7P52, HMGB3P22, ARPC4-TTLL3, AC104187.1, HOXB6, ZNF213, ENSG00000263082, RUMY1, MERTK, DNPEP, THAP7-AS1, F2, AL021878.2, AZI2, LLPH-DT, CELF4, MED25,
KCNQ2, PEX1, TMEM255B, CLDN5, NDUFV1, ENSG00000254518, ZNF550, CRLS1, UBE2F-SCLY, AC073508.3, CCDC136, DAPK1, COA7, ECT2, MAPK8IP3, AC009487.1, ENSG00000242756, WWP1, RNU6-7, KIAA1614, ZFX, ACSS2, NSA2, LIPH, SLC25A29,
DNA2, NDST2, TIA1, MAN2A2, ABCB4, SP2, JOSD2, ENSG00000255432, TNRC6A, GNE, TRAPPC2L, AASDH, BOC, MRPS21, ENSG00000271741, FAM217B, SLC25A46, AP005329.3, EXOC3, MMP19, CAND2, RNU4ATAC, ARPC2, ZNF639, TXLNG,
SNED1, ETV5, GALM, TTC27, TASOR2, CBLN3, UBE2I-AS1, ARMC10, TMEM242, TP53BP2, DAXX, LINC01117, GTF3C2, AC104389.5, SURF1, TPM3P9, GTF2IRD1, DNAJA2-DT, RSPH4A, GLYCTK, PLEKHG1, PPP4R2, CELF3, ZDHHC6, ENSG00000223349,
PLEKHF2, WBP11, ENSG00000124224, TOP1MT, RPL35P5, RUNX3, USP35, DPP4, PXDN, LZTS3, LOC124900393, AL449423.1, ENSG00000253582, SYT3, GAD1, MAPK6-DT, KAT7, NDUFB1, IDI1, FAM169BP, NXPE3, ZNF853, LOC124904154, MCAM, RNASEH1P2,
TMEM161B-DT, NSMAF, HTR7P1, MAP4, BCL6B, TP53I3, CUL5, TMEM130, HS6ST1, RCC2, ENSG00000244036, IMPACT, CEBPA-DT, ENSG00000249540, SHANK1, PROCA1, ZNF511, RNA5SP478, SNHG16, DHDH, GRPEL1, KRAS, AL355076.2, FAM120B, ARHGEF26-AS1,
ENSG00000279259, A1BG, AP001453.1, APOC1P1, DTD1-AS1, AL121583.1, LINC02482, SIVA1, TMEM170B, ENSG00000216775, ENSG00000235497, ADM2, ABHD14A, AL513304.1, INTS11, AK9, LOC124902534, NMB, KPNA1, DMPK, KLK7, COL2A1, BCORL1, COQ7, GSTO1,
MIAT, ASPSCR1, ENSG00000106540, ENSG00000254151, HIF1A-AS3, RCBTB1, MIR378D2HG, ATXN7L1, RNU7-124P, SPTBN1, PTPRR, SNX7, KRTDAP, DISP1, IZUMO1, FAM133A, APP-DT, AC025162.2, LONP1, AC027682.6, LINC01194, CA7, NISCH, AL136360.2, ENSG00000227175,
TINCR, TOMM70, PTPRE, TRIM34, SPATA31E1, IKBIP, GLTC1, SLC4A1AP, CHPF2, SCN8A, SIGLEC6, PCYOX1, CD99, DRAM1, ENSG00000229921, MTMR7, COQ4, AL132801.1, DNAJC13, PDCD4, ENSG00000263709, PDE4DIP, PKNOX2, OXSM, KCND2,
DLEU2, CLK4, LOC101927259, TLX2, ZNF530, ABHD5, LTBP2, ANP32A, DCLRE1C, LOC107984948, GOLM1, H2BC17, SREK1, GATA5, COL9A3, AL138760.1, CTPS2, RAB14, PLK4, LAD1, NIPA1, SHROOM3, ENSG00000258999, ACP3, DUSP9,
AC004233.3, TAF7, AARS1, LINC01115, MTIF2, ZNF655, MFSD2A, NACC1, TTC39C, TP53TG5, MRPL24, C17orf100, EIPR1, MRPS14, ENSG00000235988, THAP1, HDAC10, L1CAM, SYCP2L, EME1, TAP1, BRAT1, TOX, RTN3, CPNE1,
UBE2O, TIMP2, AC067817.1, SH3TC2-DT, MXRA7, EPHA3, PHKA1, MAPKAPK5-AS1, POLR2H, TPCN1, LOC392145, ACAA1, NSMCE4A, FTX, MTND6P3, DKK1, RNU6-171P, AC073046.1, UNC79, CHKB-CPT1B, RPS21-DT, CRISPLD1, UBE2N, ENSG00000279093, TRIP13,
SAP30L-AS1, ENSG00000231808, AC074050.2, SLC2A1, ENSG00000283201, DTD2, PSMG2, TGIF2, CCT7, TMEM108, ENSG00000229539, MAP3K2, ENSG00000255234, FOXA3, INTS3, LIMD1, CCND2-AS1, PLEKHG2, SRRM2-AS1, ASTILCS, ZMYM4, RAD54L, ENSG00000226239, GPR3, ENSG00000149557,
ZNF282, ENSG00000254979, KCNAB2, RN7SKP30, ENSG00000281656, ENSG00000213871, TTPA, ESYT1, AAAS, ENSG00000283528, RNF6, PGM1, TYSND1, GPER1, PMM1, RBPMS2, ZNF891, FASTKD2, IL4R, VPS4B, SMYD5, CALCOCO1, DDB2, GRPEL2, ENSG00000158169,
AP001160.2, CERKL, AC009309.1, ENSG00000257624, EDC4, ENSG00000267360, ZC3H7A, ENSG00000230955, DNAAF10, DGCR6L, ADAMTS18, NBDY, DIRAS1, H2BC10, MIR5695, TIGD4, ENSG00000259031, CSTF1, ATP23, HSPE1, ENSG00000279988, LOC124900217, MSC-AS1, KIF12, ENSG00000283563,
PARD3B, AL360157.1, HTATSF1, EPGN, TCF7L2, IL18RAP, ENSG00000254114, IQCC, TFEB, APOLTP, DHX36, ENSG00000214145, ACOT7, MIATNB, AC008897.2, AC091965.1, PLA2G4D, KATNAL2, ENSG00000260430, AGBL4, TIAM1-AS1, TMBIM6, NSRP1, STT3A-AS1, DST,
ENSG00000278013, AC006205.1, GATM, LRRD1, SIX5, PHKB, EIF4EBP2, PCSK1N, DCBLD1, SCAF1, GK, PTBP1, SLC7A14, AC124312.2, BMP4, RN7SKP123, COX6B1P6, KLHL2, PRR36, SAMM50, PTPRG, PRKN, LRRC71, DRGX, CMKLR2,
ZNF582-DT, TMEM272, EMC1, LINC00327, ZNF329, UCHL5, U2AF1L4, TMED7-TICAM2, ENSG00000272869, NOL4L, PRKAR2A-AS1, TXN, COA6, AC027307.3, FSTL3, ENSG00000248587, H2AC7, HS1BP3-IT1, ENSG00000251015, ATF2, HIST1H3B, GCAT, RIC8B, ARHGDIA, MED11,
ENSG00000272562, CDC25C, LGALS3, TBX4, RABL6, AC073842.1, NUBP1, MAP3K20, INPP4B, KCNK13, ARFGEF2, TASL, ZBTB21, TEDC1, SNTB1, SUCLG2-DT, TSPAN19, TMEM260, VSTM2A, CNIH3, AC245140.2, ATP9A, CHSY3, ADAMTSL4, LSM2,
ENSG00000167774, LOC105375484, STX1A, ZDHHC24, ENSG00000225741, SP100, EPHB3, SNX12, HNRNPUL2, GARS1, MMP28, SYTL3, BATF3, ZNF487, MTCP1, TLE1, BORCS6, DGKQ, CTNND2, CXCL14, DHRS13, HIPK2, NCKAP1L, PTPRD, GPC2,
ENSG00000224616, TIMM44, ZIC2, RNF212, STXBP5, MIR99AHG, AC018926.1, CCDC152, MPZL2, DENND1B, HM13, JUNB, PSORS1C1, TSACC, B3GNT2, RAB42, SPMIP8, ITPR2, CCDC157, MED12L, RAB5A, DPH1, AC026458.2, RXFP3, RNF167,
TMEM98, FUNDC2, AS3MT, BCAM, CCDC9B, TRIB2, AIG1P1, KIAA0319L, H1-4, CMTM4, ARHGEF18, SYNPO2L, RAD51B, MLX, AC245884.10, SF3B5, GOSR1, N4BP1, RPS3A, LINC02328, EHMT1, ENSG00000227201, CDIPTOSP, ZNF276, B3GNT8,
ENSG00000281741, PRDM4, ENSG00000254678, GTSE1, AC015802.4, DCTN2, WDR1, RSL24D1, ZNF511-PRAP1, AD000671.3, SHISA6, AC099524.1, AC068831.6, TEP1, LMO2, SF3B1, NEGR1, ENSG00000148362, ZSCAN31, GRASLND, RBMS1, ENSG00000266013, GPR63, HISLA, ADAMTS17,
GOPC, TRIM2, ENSG00000238123, ARL10, CD46, LINC00652, ENSG00000203706, TPMT, SPOCK2, AP005273.1, DSP, SNORD13P3, ENSG00000267561, SLC52A2, CD320, ENSG00000267799, SLC17A6-DT, CERS2, KBTBD4, Z82244.2, ENSG00000228293, ENSG00000267552, NMI, DIP2A, TNFAIP2,
MPV17L2, ACTR3, CNR1, KLHL9, AC009133.2, AL162399.1, GMPR2, DHX30, AP003555.2, USP7, TDRKH, COPZ1, NOS3, SLX4IP, ENSG00000283233, ISG20, TRIB3, SLC9A6, LRRC3-DT, MCUB, PLAC8, DYRK4, MTX1, ENSG00000261831, SAT2,
UFL1, AC111170.1, TMEM208, CDC20B, ENSG00000261303, ADH1B, H2AC13, MIR7155, MIR223HG, CYP4F2, FGFR1, RAP2B, SLC12A9-AS1, AC012464.3, PBX2, AC073389.1, HTRA3, ENSG00000235042, MIR3163, ENSG00000260443, PIK3R5, MRPS31P5, VIRMA, AC002384.1, PRPF38A,
NEDD4L, SEMA4D, COPS9, GPC4, CBL, PPP1R36, TFIP11, HSD17B11, DCPS, NDUFC2, MIB2, VPS37D, ENSG00000226200, PDE3B, TMEM263-DT, LINC02987, TMEM243, C5orf15, RPS27AP9, ENSG00000270149, RNF208, MT1IP, MGAT1, KCTD7, KCTD6,
TMEM33, LOC100419318, SGPP1, ZNF34, SLC35A2, SRP14, KLHL33, RGMB-AS1, SCAI, SESN1, COL4A6, MED13L, ENSG00000266190, FLVCR2, KIAA0232, ENSG00000179101, USP15, TARBP2, SRGAP3, AC002310.4, ADAM3A, ENSG00000279329, CYB561D2, SETBP1, NDUFA10,
ENSG00000258101, IL18, LOC101927344, GNA11, LPL, KRCC1, FAM228B, FOXM1, GLIPR1L2, SDHAF2, PHYHIP, LINC01128, SMIM2-AS1, UBA6-DT, DGCR2, TNFAIP3, SLC7A10, MYRIP, PRRC2B, C6orf52, MIR548AU, MIR4277, NAP1L2, AGL, ARL4A,
ZBTB8B, PHF7, DLK2, BCO1, MED4, C3orf18, FBXO22, GATC, PHF20, NUTM2B-AS1, EPCIP-AS1, SPC25, NUDT4, SCFD2, GLYATL2, WDR77, ITK, RRP36, HMGN3, PLEKHG4, CCDC28A, SNCAIP, STAG3, MAD2L2, THUMPD1,
ZNF804B, TPRG1L, KAT6A, TSPO, RNU6-271P, RNF157, LOC124909376, GJC2, AC020659.2, MNT, AC108449.1, ENSG00000280537, GALNT9, MYBPHL, C9, NCK1-DT, APBB1, ADH5, CPEB4, AC078795.1, AC137579.1, HEATR5A-DT, AL512604.3, SLC25A10, BSDC1,
DUSP29, FAM114A2, LTK, LYSMD3, DMD, ENSG00000272896, HMGB2, AC090912.1, FADS2, KIAA0825, GINS4, RBM15B, SLC9B1, STAG3L5P, DSCC1, AC019257.2, GAPVD1, RNF216, MIR153-1, PROSER2, LINC02226, USP22, FZD10-AS1, MUC12, B3GALT5-AS1,
IFI16, ENSG00000257327, TXNDC2, DNAAF5, NPR2, INSIG2, GEM, MAPK1, RNA5SP242, MLYCD, ALG14, MGAT3, TRAPPC11, KMT5B, DOCK3, H2AC15, ENSG00000253528, TRAF6, CYTH1, INTS6-AS1, STK38L, MTO1, SESN3, AC020900.1, DSTN,
AC022144.1, GOLPH3, CDK5R2, EMD, SERTAD1, BTD, NRF1, AL157904.1, TET1, CRIM1, POLR2M, STN1, LYPLA1, ESRP1, PLCL2, TMC4, ENSG00000263146, ZFHX4, PKD2L2, AC093249.2, RBM28, GLRX5, MICB, ENSG00000279625, MAGI3,
NHEJ1, PUM2, FAM171B, GCNT3, MED13, CPSF6, STAM2, COPB2, ITGB7, CBX3P2, BHLHE41, PLXND1, ZBTB25, ENSG00000228161, KIF20B, VMAC, ZSCAN32, PARP14, SACK1H, EIF3A, POLG2, LOC101929269, ZNF146, ENSG00000280211, IL7,
AC009126.1, LINC03065, A2ML1, CAPN14, TGM6, MIR5189, ENSG00000263063, SLC26A2, HAUS5-DT, TERF2, TUBA4A, LPP, ENSG00000251322, GPR107, P2RY2, ALG10, QTRT2, DIPK1B, ZBED3, MPIG6B, NABP1, SLC25A36, VAV3, RERG, SACK1A,
ARMC1, ENSG00000267642, BNIP2, DNAJB4, MRPL21, PSMD13, RNU7-88P, PRPH, ARMH3, CDK19, ENSG00000227243, AL603832.1, FGD6, SLC29A1, SPOP, CAT, ENSG00000267299, CCDC174, APCDD1L-DT, ENDOD1, SGCB, FOXP4-AS1, TTC28, C19orf12, SEM1,
RNF111, LRRIQ3, RGS20, LMAN2L, ENSG00000240875, AL132642.1, ENSG00000277142, CFP, HSPA1A, LRWD1, BICD1, ZNF818P, MRTFA, AC020922.4, TMEM44, AC104472.1, ALDOC, BDNF-AS, CEP83, AIFM1, DDR2, AC012560.1, LRRC63, TNFAIP1, OXA1L-DT,
CSE1L, AC145285.3, SUSD6, ENSG00000213433, GSG1L, ATP8B1-AS1, FBXO44, SRRM3, ARHGAP36, CACNB4, SLC30A2, ENSG00000276302, CDCA5, PPP1R16B, STAU1, FABP5P3, LUC7L, CHORDC1, MYZAP, GDF2, NCR3LG1, RUSF1-DT, TEDC2, FAM120AOS, MKNK2,
VPS45, PSMF1, DNAI1, ZDHHC8, SBK2, MTERF4, CAMSAP1, AC112220.2, LINC01567, PDK2, SPATA33, ENSG00000233529, VTRNA1-3, SPACA5, ENSG00000260219, MRPL2, UGT3A1, SHMT2, ANGEL1, HPD, NDUFAF6, ZFP36L1, SLC2A13, SLC17A5, SMPD1,
PTPRD-AS1, MIR1203, PSMA4, CNTD1, ADA2, VPS11, STUB1, CCDC191, LHX9, SCLY, OR52A1, MCM3AP, RAB33B, IER5, CCDC87, IRAG2, MOSMO, BCAP31, NDUFV3, MYEF2, RANGRF, ENTPD1, FHOD3, EFCC1, PVT1,
MTCYBP18, ENSG00000234352, PBX4, PRKDC, CAPZA3, SMIM10, TRIM5, LPAR1, NOVA1-DT, UQCRB, ZDHHC15, LINC01479, CDK17, GLOD5, WAC, TRERF1, DDA1, CRIPTO, DNAJC3, BBC3, PLA2G4C, POMK, LY75, CFAP20DC, SCTR-AS1,
LCN10, SLC26A1, FAF2, SLC41A3-AS1, HS3ST5, METTL2A, ANKRD65, AC012485.1, PPP1R3B, SNORD43, MAGEF1, PARPBP, RHBDL2, FOXC2, GHR, RHOBTB2, UTP6, RNVU1-7, DNAJC17, SIM2, ELF1, ACYP1, ENSG00000254363, TMEM39A, AC010735.2,
ENSG00000230227, ABCA15P, SLC37A1, DOCK11, MOK, RHCE, RCN2, ENSG00000252211, SLC25A35, DECR1, ENSG00000224614, MARK2P19, KCNIP3, ERBB4, PPIP5K2, PDIA4, CLDN9, NOL11, CHCHD10, WDR74, ENSG00000224167, AC021016.3, ENSG00000260778, CNOT7, ENSG00000225975,
ENSG00000226944, COPG2, SHOC1, ALDH3B1, ALDH1A3-AS1, AC091167.5, BORCS5, GCLC, FGD1, ENSG00000275613, ENSG00000234142, ZNF428, RPL23AP7, AL645924.1, SVIL, ENSG00000279339, SIDT2, SPRTN, RENBP, H2BC20P, KCTD16, TSPAN18, MARK1, CFAP58, BOLA3-DT,
RSPRY1, ZNF225, ERG, OSGEPL1-AS1, PLOD1, ENSG00000248092, HUS1, TDRD5, AC010319.3, CERS5, VAMP7, LOC285638, APTX, TRIM58, ZNF280C, SAP130, CSNK1E, IQCB1, NDUFS1, TMEM145, ENSG00000258924, PTGIS, PRAMENP, ZNF267, LOC124904917,
ZBTB2, ADO, HM13-IT1, TTC7B-AS1, GPR6, GPM6A, HYCC2, P2RX5, ENSG00000256030, TMA16, CBR1, SLC18B1, AZGP1P1, LOC101928266, PCNP, CDH2, AC123912.4, EFCAB11, RN7SL297P, THAP5, ENSG00000271380, TAS2R40, PDRG1, RIGI, ZNF3,
CSMD2, SMG9, BCOR, GDPD2, ZNF608, INAVA, CDH18, DESI1, ZNF24, ULBP1, RAB8B, ZDHHC2, KIF23, CCDC51, CEP68, ZNF557, AL645941.3, NEU3, AC009812.1, AL138812.1, ZNF548, ANKRD17, VWC2L, MACROH2A2, SRSF5,
ARHGEF37, CFL2, SLC9A1, LOC112268411, AC068025.1, KDM5A, GRM7-AS3, STKLD1, POMC, ENSG00000266520, LOC105375168, MIR320B1, MGAT5B, AL020997.2, RNU6-398P, UBAC2-AS1, HELB, RANBP3L, ASB16, CNKSR1, CEL, ZNF470-DT, GLIS2, ENSG00000251670, PIDD1,
MIR302D, MLF2, SCPEP1, ONECUT2, SLC30A6-DT, KRABD2, SNORA73A, PPP3CB, STIL, NDUFA6-DT, SLC4A1, RLN1, CCDC194, RBM4B, ENSG00000233797, AL136131.3, ENSG00000256206, TGFA, ENSG00000225194, AL513314.1, LINC00570, ARID1A, UBE2Z, LINC01132, COX10-DT,
LINC01864, RELB, ANGPTL6, PITPNB, ENSG00000234784, BCL2L2, ENSG00000232412, TRIM14, SAMD9, PROX1, KCTD18, NEMP2, GJC1, GATA6-AS1, DNAAF9, ENSG00000255033, MAP3K8, AL035404.2, LOC124904522, TMEM181, HERPUD2-AS1, AP1AR, WHRN, AL356019.1, IL1R1,
ENSG00000250496, CAV1, GIPR, IL5RA, ENSG00000271918, LRRC58, LRRCC1, FHL3, YIPF6, ADGRD2, SLC25A4, NT5DC2, GIPC1, TCF4, DENND11, WDR17, PLEKHH1, SATB2-AS1, MRPL22, ANKRD36B, ROSSALIND, ZNF618, SPIN2A, PARS2, ENSG00000223006,
ALG10B, APOB, AKNA, ENSG00000176998, LYPD3, PRKCB, ITFG2-AS1, RNY3, SMYD2, SRPRA, ACOX1, SLC2A11, ENSG00000223768, AL357078.1, ENSG00000186152, SCYL3, ACTA2, AC090115.1, GAPLINC, SPNS3, ATP2B4, TFB2M, DSCR10, ENSG00000235108, TYW3,
RPA1, ENSG00000218261, ENSG00000225938, UBE2L3, JPT2, EEF1E1, URAHP, KRT8P12, CENPS, JUN, FBXO47, CPSF4, SMIM14-DT, ENSG00000271888, LSM10, TRAM2-AS1, MAT2B, H4C2, AGK, CPSF2, MIR5787, NDUFA3, PDXK, RCN1, RTL5,
GNAS, SLC17A6, KCTD3, RMP24, GMCL1, AL138895.1, DIPK1C, CIRSR, AC108134.2, SMARCA5, CPED1, INPP5D, ENSG00000260093, CNTNAP2, NUDCD3, CCDC146, LOC105378798, SLC12A1, LMAN2, MIR3675, BCRP2, RPSAP31, MBD6, TMEM200C, P2RX4,
CFB, CACNG5, ZZEF1, RPL38, RAB33B-AS1, LYPD1, EVI2B, ENSG00000259425, LGI2, ENSG00000260874, ZNF746, SLC22A5, IL17B, LOC124906712, ASXL1, AKAP12, LRP2BP-AS1, OXTR, AC131235.3, SMPD3, BCAT2, SCAANT1, CTSO, UNC5A, FAM32A,
LINC02981, TRMT61A, STC1, CD81-AS1, NAPB, ZNF440, PLEKHD1, FSCN1, ATP2B1, AFF3, AC114271.1, KCNH6, F2RL1, BRCA1, AFP, LRFN5, LINC00964, PGCKA1, STAG3L3, PEX11A, ADD3, INPP5K, PFDN5, LSM4, ENSG00000226465,
UBQLN1-AS1, ENSG00000233937, ARHGAP29-AS1, ENSG00000235062, EXOC8, CISTR, NDUFS7, SAT1, GNAO1-DT, TEN1-CDK3, GART, ILF3, DPY19L3-DT, LTBP4, KCNH5, RNF187, UBXN2A, KLHL20, CAV2-DT, AC007922.1, HECTD3, ANKRD39, IFFO2, SCN3A, ANKRD55-AS1,
FGF5, PPHLN1, LINC01410, SLC67A1, KLF14, RAI1, IPO4, ITCH, CDADC1, RASGRP3, ENSG00000261332, RNU6-570P, PDHB, RNF146, LOC101929536, ENSG00000233643, EVA1A-AS, ENSG00000227953, RBM33, GTF2IP4, ENSG00000254010, AP000892.1, NID2, HEATR1, CCT8,
ADM, AL445645.1, LRRC46, BAZ1B, DEF8, LOC105374989, MFRP, EDN3, NMRAL2P, SAMHD1, CYP7B1, BCL7B, ENSG00000261886, TSHR, AC011632.1, ARRDC4, ENSG00000258677, ASPH, PEG10, INPP5A, API5, SLIT2, IFIT3, THAP6, KIF23-AS1,
SLC35D4, FZD10, RIC1, POU4F2, ENSG00000188280, TULP3, RICTOR, SLC35D3, ZNF432, CISD3, TMEM43, NRGN, ZCCHC8, CC2D2A, THOC3, FUCA2, C6orf132, SUGT1P4-STRA6LP, ENSG00000229036, AP001107.3, MELK, LINC01322, GANC, PRKAA1, TMF1,
TRABD-AS1, LRRC37A3, PSD2, MEMO1, DAB2, AC025271.3, INPP4A, MVB12B, EXOC1, ZNF542P, DDX18, GFOD3P, TMEM26-AS1, DCP1A, CATSPERD, MTUS1, P4HB, ACOT9, MTHFR, ENSG00000272556, RNF216P1, PRPF6, ILDR1, GET1, AC005785.1,
ACTR2, OTX1, CRADD, ARRDC2, CSRNP2, CENPH, ENSG00000271857, NNT, RBM18, DENND6A, P2RX5-TAX1BP3, CRTC2, KC877392.1, SNORD116-3, CCDC172, ENSG00000268790, REDIC1, ALG11, GOLGA8B, DNAH2, MIP, STXBP4, THEM4, FLOT1, FTO,
ARPC1B, GGCX, DPH6, ATG4B, EPS8L1, SKIC8, DKC1, TEX56P, THOC5, SC5D, AP005264.1, EGR2, AC084035.1, ENSG00000280132, AC027644.3, NOL4, SNHG11, SMARCD1, MXRA5, NRM, SNORD84, NPHP1, NOVA1, PTPN2, NRIP1,
RIBC1, ANKK1, CXCL2, EI24, CACNA1A, ENSG00000272617, R3HDM2-DT, SAP30L, ENSG00000250061, NOP9, WDR90, AC073842.2, MTNAP1P1, TNXB, ILRUN, SLC66A1LP, LINS1, NUDT8, PDE11A, MIR4479, AC022613.2, MEIOB, TMEM274P, ENSG00000276784, RPL31,
AP001432.1, RFXANK, ZNG1E, ACHE, WASF1, ENSG00000228288, DOLPP1, SMARCB1, SCML2, LINC02846, PAQR5-DT, BTBD2, CEACAM1, TAFA4, PLRG1, KRTAP23-1, RPS2P36, ANKRD34B, LZIC, ENSG00000251298, POP7, ENSG00000265028, LINC00240, SEMA6C, EEPD1,
TJP3, SFXN4, FMNL1, RNU6-800P, AC009055.2, MEGF9, FBXO25, GRIK4, MYO18A, LINC00629, RPAIN, PHOSPHO2, SYT9, SLC16A2, SNORD58B, RNA5SP498, ENSG00000232912, HSD17B1, CAPN1, RAB1A, AL121578.3, OPA1, ZNF311, ENSG00000231513, JPX,
XPO7, MIR9-1HG, DNALI1, WNT9A, FBXO11, BUB1, ENSG00000268784, GPBP1, NDUFS8, CD247, TEKT1, POLG-DT, CCDC170, ZNF549, RBM26-AS1, NOP58, KMT5A, RPL36, LGALS8-AS1, ENSG00000225387, ENSG00000231643, RPUSD4, TPM1, IL13, NEDD1,
AC092071.1, GRM5, FAUP4, TMEM167B, MIR4259, USP48, RPS8, AMPD2, ZNF652, ZNF331, CENPL, GRIK5, FBXL7, EFCAB3, SETD4, AC092807.3, COX17, TICAM1, AL390856.1, ENSG00000247324, METTL14-DT, ATP2B2, RASAL2-AS1, FSIP2, ARX,
S100A1, BBX, AL109614.1, ENSG00000225978, HTR5A-AS1, CBX3, FERMT3, TBXAS1, ZFAND4, KCNIP1-AS1, LETM1, OSER1, PTPN12, ENSG00000266913, ZNF226, PREPL, AC016773.1, TOLLIP-DT, GFOD2, PEX13, SCHIP1, TMEM14C, SMARCAL1, EGLN3, ICMT-DT,
PER1, ENSG00000255236, MIR106AHG, MAPK9, NMRK2, TNIP2, AL442128.2, ZXDC, LINC03078, AKNAD1, HBP1, KIF26A, TEX19, ACBD3, PTCD2, CTBP1-DT, VSIG2, CAB39, TMEM175, AC093424.1, YKT6, ANXA4, ENSG00000218672, CAPZA1, MDP1,
SLC39A4, KCP, SNW1, PLOD3, AOPEP, ATF5, FBXO36, EDEM3, DLL3, ENSG00000249209, ZNF521, WFIKKN1, CHST2, LSM12, CARHSP1, TIPRL, PAQR9-AS1, VTRNA1-1, ATP6V0B, MAPK6, DEK, CELSR1, TAPT1-AS1, NUP62, VDAC1P13,
ENSG00000260887, PRPF4, BIN1, AC135050.3, HROB, FOXN2, RNF138, ENSG00000254762, MIR3155A, BBS7, FRMPD1, ARHGAP12, RHOD, AC105275.1, EBAG9, PLEKHM1, GGH, SIX6, SSR3, ENSG00000280040, SMAP1, ZNF347, MIA3, VCF1, AC007563.2,
FZD8, ENSG00000170919, RGL2, BLCAP, KIAA1143, CD163L1, TMEM17, ARPC5, AURKAIP1, LINC02920, ENSG00000244573, BRAP, HSD17B14, LOC124905349, NEK6, TTC17, ST6GALNAC4, DOT1L, MAPDA, CCDC192, PPP1R35, ACBD5, CHIC2, UBR2, COL18A1-AS2,
CARD11, MIR6775, AL450468.2, MYH2, AL603839.1, C1orf53, WDR24, TLX1, AC090630.1, TMEM64, ENSG00000230992, MEOX2, DENND5B, GLMN, RUFY4, FBXL17, TAOK2, SLC38A5, CHCHD3, NUDT7, SLC25A17, DUX4L17, NFIA-AS1, RP1, ENSG00000265179,
TOR1A, HDAC11, SYCE3, AC073283.2, FBXL3, ENSG00000224318, EXO5, CLTC, PTPDC1, AC005871.1, ENSG00000280426, CSNK1G1, ARHGAP11A, RAB39A, TMEM209, LYPLAL1-DT, ENSG00000259753, SLC37A4, SUOX, ENSG00000282199, AC093010.2, ACSBG1, FRG1, COX19, ZBTB46,
SUCLA2-AS1, ENSG00000242737, ENSG00000231770, CLXN, ATG16L1, ENSG00000271779, CHMP2B, DDX54, CATSPER2P1, SLC7A4, ZNF793, MTARC2, SELENOH, ENSG00000231920, B4GALT4, CYB5R3, FAM178B, ENSG00000229836, LINC01140, ENSG00000248161, SLC6A9, POLR3B, PLPPR2, PTBP3, AL691432.2,
AC104170.2, CNPPD1, TRIP11, RAD23B, KLHL5, AC008525.2, ZNF426-DT, CGB1, CXXC4-AS1, NFIX, WIPI1, SELENOI, AC015726.2, MBD5, ZNF587B, ZNF286A, WDR5, ENSG00000242797, MBTPS2, GLB1L, EIF4G1, SLC71A3P, ENSG00000229582, ENSG00000259053, SARM1,
ALAD, SOS1, SMPD4, ENSG00000266824, PCBP4, PLS1, CDH3, DCHS1, AC009487.3, ENSG00000225205, AGTRAP, DHX33, STPG2, PDXP-DT, GPX4, ACTA1, RPP25, EFNA1, ENSG00000272297, UBXN7, LINC01780, GHSR, PROKR1, LINC02408, PAIP2,
ENSG00000280035, CHAF1B, DLEU1-AS1, SLC35B4, AC068473.5, PCIF1, ZNF526, HACE1, EEF1AKMT3, LRRC28, PITPNC1, SUPT6H, AC025766.1, CDIP1, ENSG00000279983, FAM111B, SNRNP27, LRRC8C, MIR3161, APOOL, ENSG00000225880, HIPK1-AS1, IRAK3, ZNF595, REXO4,
ERI1, ING5, ZNF770, CTSH, ENSG00000283224, MAML1, TAP2, RRAGC-DT, MT3, RAD23A, ZNF445, FMO11P, SIX4, NEK2-DT, ENSG00000235944, ENSG00000267047, CTDP1-DT, CEP19, ZNF738, EPHA10, APOBR, MED6, LSM7, RECQL5, HIPK1,
TMCC1-DT, KLHDC7A, TIGD7, SNHG10, FBXO39, DOCK9, KRT87P, ENO2, TRPC1, TMEM255A, ZBTB10, MAF, QNG1, CHMP4B, CDCA7, PARVB, RAB11FIP4, AC006504.7, CERS1, BBS1, CEP350, MCCC1, H1-5, ZNF836, FOXO1,
LINC02525, FKBP15, ABCG4, SAAL1, PTPRJ, MYH11, FNDC3B, ZSCAN26, LINC01442, SGMS2, GIPC2, FOXN3-AS1, SH3PXD2A, TSNAX-DISC1, ENSG00000273062, GRAMD1A, LOC105370969, BAZ2B-AS1, MATN4, TTC31, NAA35, FYTTD1, SOCS4, H4C6, PDZD9,
CYB5R5, YWHAG, PSMA3-AS1, PGAP2, FAM193A, WASHC3, ENSG00000235549, AC078778.1, ZNF793-AS1, PGBD4, ENSG00000231802, GPR153, NUCKS1, PPA1, GALT, GAB1, PDLIM4, RNU7-90P, ZNF580, ENSG00000231648, NDUFAF2, TTYH1, FBXO17, RUVBL1-AS1, AC006157.1,
LINC02202, IFT74-AS1, AL161668.1, LONP2, PRKCE, SUGP2, MARK3, ENSG00000273870, RAB7B, SWSAP1, MIR4458HG, ENSG00000260281, AL592494.1, TIFA, LOC124904544, SARS2, ZWILCH, TPP1, RPL36P7, KIRREL3, RBM20, DSP-AS1, ENSG00000250622, GATA1, HYPK,
VAPA, TDH-AS1, GLT1D1, GGTA1, TPP2, HUWE1, ENSG00000283138, AKT1, YY1AP1, SMARCAD1-DT, AC112484.1, PLXNA3, AL365295.1, ABRAXAS1, ZNF211, GLCCI1, RPL6P24, CFAP410, HCP5, TAF2, USP40, F11R, RAG1, MRE11, LRRC40,
LRRC36, CCDC43, ACOT1, PGAM5, CCDC125, AC015911.2, ENSG00000280186, LOC105373974, ABHD6, PDE3A, EPS8L2, HSPD1, UPK2, ENSG00000278962, PIGA, FAM184A, ETNK1, COMMD8, PDS5B, IPO7, LOC107984365, SLC2A9, ZNF316, ITGA3, PRXL2A,
AC027682.4, UQCRB-AS1, EXT2, BET1L, AC097724.1, HMGCLL1, ENSG00000283479, ENSG00000273677, LOC101928893, SPAG4, SMCO4, ZNF582, NXNL2, ZNF493, FKTN-AS1, DHFR2, UBFD1, CA1, IQCH-AS1, CLCN5, CEBPZ, MRFAP1, GADD45GIP1, PMPCB, ARL6IP1,
JAM2, ZDHHC21, LCORL, TNPO1, ENSG00000267477, KCNA2, ZSWIM9, BIRC3, LINC01547, ENSG00000279362, RPL36P10, PAWR, ENSG00000224666, CTDSPL2, MAGI1, RBMS3-AS3, RND1, ANKRD29, ENSG00000229497, TMEM123, ENSG00000279883, DCP2, ARPP19, ATL2, ATP6V0D1,
KIDINS220, RDM1P5, CEP135, TFG, C19orf85, ECE2, RIOX1, TAPBP, FO704657.1, ENSG00000253669, METTL4, AL121845.4, ZNF773, PELO-AS1, PTK2, NOCT, FNTB, CASD1, AC091045.1, RAB27A, AL133346.1, CLK1, TMEM139, SIAE, ZNF799,
SLC25A16, GRAMD2A, CAPN7, RAC3, ELAVL3, LIMK1, OXA1L, ENSG00000257718, SNTG1, PIK3CD-AS2, ENSG00000279746, LINC03014, CYP26A1, AL662844.3, CDR2-DT, TRIM8, TTC28-AS1, SEC22A, NIBAN3, WNT7A, MAK, AC079801.1, LINC02777, TNNC1, SYDE2,
AL645608.1, HPS4, KBTBD8, AC104123.1, NPM3, PCOTH, RPS28, ENSG00000279393, SLC4A3, AL353747.2, KLHDC2, APEX1, WDR4, C19orf67, BNIP3, LINC02372, NAT14, CT66, SLC16A4, INTS8, CDC16, FMR1, SP6, ARHGEF2-AS2, C3orf38,
ENSG00000274874, KBTBD6-DT, NDUFA12, NAXEP1, RPL14, AL117335.1, DPP8, DMTF1-AS1, AC010976.1, ARAP1, TAT-AS1, PI4KA, ARHGEF16, BRWD1, SLTM, IFT140, RNVU1-4, FBXO34, CCDC134, ITGA4, NOL10, MYO10, AC243571.2, HSD17B4, RNF32,
CROCC, ITGAX, AC118754.2, NDNF, RALGDS, CES2, DALRD3, REST, GOLGA7B-DT, UBLCP1, TLR6, NQO2, AL353708.1, ENSG00000238287, YY1, LOC100507250, SF3A1, MIR4257, NIPAL1, TCHP, NPM2, SLC16A12, NACC2, NUDT16L2P, RNA5SP114,
ENSG00000249942, MBP, RPL26L1, H2AC11, AP000350.5, RNF121, ENSG00000272525, TRAV8-6, ENSG00000283189, TLCD3B, ABL1, TMCC2, TBC1D9, RGS22, HRK, PROSER2-AS1, SMPD4BP, LIX1L-AS1, SBNO1, PIK3CA, MTF2, TARS1, D21S2088E, PDE4B, LMLN,
HACL2, MPG, PTS, RPS6KA3, ITPKB, PNP, SIK3, ELMOD2, CALCOCO2, LOC105376060, PTGER4, ENSG00000271784, CD109, SLC30A4, RNU6-859P, ENSG00000254481, PLEKHM3, CASC2, TMEM14A, FURIN, TNKS2, ADAM12, LINC00910, HAUS7, WNT6,
ENSG00000269961, DNMT3A, LOC101927468, ZNF319, CCDC102B, ENSG00000272273, LOC646548, ABITRAM, GOLGA4, HNRNPH2, PTPN3, LILRB3, SYT7, ENSG00000215838, PIMREG, H2BC18, RPL28, BNIP3L, SEMA6D, AGPAT2, CDYL2, TTPAL, ENSG00000253794, SLC25A19, LPO,
IGLV3-22, MCIDAS, TMEM184A, RPL36A, RNF141, RRM2, GPANK1, TRAPPC2B, LOC124903398, PARG, ASB7, PCAT7, GPR50, ENSG00000255513, PMS2P3, WNK4, GPAT4, ENSG00000232480, NME1, SLC2A3, CXCL3, LRRC25, ENSG00000271443, SLC5A11, ACSF2,
FAM135B, AL133372.2, CNIH4, TLCD4-RWDD3, ZRSR2, LAYN, DNM2, DDX60L, CDKL5, AL096828.3, ENSA, MIR6821, LINC01844, ATXN8OS, LINC02150, SLC39A6, GABBR2, PCOLCE, TRAIP, PTPRH, ENSG00000139323, ZNF790, NME1-NME2, RRAGC, SERINC1,
GTF2H4, ZNF263, ENSG00000250636, CGN, ARPC1A, BMERB1, RCC1, MTSS2, DERL1, LINC00929, TMEM167A, USP25, ADPGK, AL590822.1, GALNT18, RAMP2, SEMA3E, ADCY3, STRN, AL118522.1, CASP8AP2, TMEM185A, SAMD5, CCL24, LIAT1,
ZNF335, XPNPEP3, SGCE, MDC1, TMEM215, PEX3, ENSG00000267858, ARHGAP11B-DT, ENSG00000258038, MIR3681HG, MNDA, NOX4, OGFOD1, STK32A, USP46-DT, ENSG00000231031, ZNF443, DAAM1, SLC39A8, SF3B4, LINC01144, NIPSNAP2, NLRP14, SNHG25, SLC61A1,
ING1, SEPSECS, RPAP1, NEPRO-AS1, C19orf73, TWIST1, PHF21A, PPARA, ENSG00000259984, REEP4, ENSG00000279884, UQCR10, CRHR1, ZNF792, AL355075.3, ACAA2, ALKBH4, C1orf21, ENSG00000261595, CDK1, WNT7B, CCDC107, ADAMTS7P4, ENSG00000258539, AC006449.2,
EYA4, RBM22, UBE4A, MIR1205, ENSG00000258256, DENND2C, SLBP, ZNF532, EME2, ENSG00000236021, AL162231.2, UQCRC2, ZNF614, RPL34, GALNTL5, CCDC78, AK7, ENSG00000239985, ZNF668, RFC5, MMP24OS, HEMGN, AC011481.1, CDC42BPB, TMEM14B,
ZNHIT2, LOC105370993, DHX15, SELENOF, TXNL4A, SDF2L1, PTPRB, ENSG00000256591, ENSG00000249157, BRPF1, POU2F1, ENSG00000223734, GPAM, NDRG3, ADGRF4, C1QL4, CASK, PABPC1L, CFLAR, NFYC, LIN28A, NAA15, IGLV2-23, ENSG00000256725, NR2F6,
NUP43, PFDN2, METTL27, ENSG00000163156, SMC4, PLCD1, TSPYL2, TTC39A, ZNF833P, ENSG00000226767, AP3B2, VASH2, HARS2, TRMT1, TMEM37, NOSTRIN, ENSG00000180610, OXSR1, CRAMP1, DAB1, AL121890.5, PTPRS, NEK1, LRPAP1, APBB2,
LIN7C, PPP1R12A, TMPRSS11F, SLC25A6, AC026124.2, SHISA9, SRRT, SLC22A8, RNU6-1, SIDT1, FOXO3, CDH13, MIR4740, AURKA, HDDC2, FN3KRP, LYPD6B, ZFYVE16, ENTREP2, LOC105370047, DDR1, MYL12-AS1, RBPMS, MAP3K14, BMP6,
ENSG00000237107, XPO1, PCBP1, ATP6V1E1, MUL1, ZFP28, IRAK1, HTRA2, ENSG00000222438, HMG20B, GAS5, SPHK1, AC027307.1, RSPH3, IARS2, FLNC, MTCL3, AHSA2P, ZNF660, PIP4K2B, STK36, ENSG00000261242, FEZ2, CSNK1G2, ENSG00000263020
